microRNA set: Commd3
Species: Mus musculus
Database: miEAA, NPInter mature

microRNAs (18):
- mmu-miR-466a-3p
- mmu-miR-200c-3p
- mmu-miR-466c-3p
- mmu-miR-294-3p
- mmu-miR-1306-3p
- mmu-miR-429-3p
- mmu-miR-694
- mmu-miR-200b-3p
- mmu-miR-1198-5p
- mmu-miR-23b-3p
- mmu-miR-466e-3p
- mmu-miR-466b-3p
- mmu-miR-1187
- mmu-miR-1970
- mmu-miR-599
- mmu-miR-23a-3p
- mmu-miR-672-5p
- mmu-miR-875-3p
